Organism: Mus musculus (genes given as human orthologs)
Source: Harmonizome dataset MPO Gene-Phenotype Associations
Set type: phenotype
Association: gene-phenotype associations from phenotyping studies of knockout mice
Measurement: association by various assays depending on phenotype

Genes (9):
STAT6, NLRP3, FOXP3, IRF1, CARD11, GNAI2, IL13RA1, TP53, IL5

Gene list: abnormal circulating interleukin-5 level
anomaly in the amount in the blood of a cytokine that promotes differentiation and activation of eosinophils; it also triggers activated B-cells to differentiate into immunoglobulin-secreting cells (Mammalian Phenotype Ontology, MP_0008625)
Link: http://www.informatics.jax.org/searches/Phat.cgi?id=MP:0008625
